Organism: Homo sapiens
Source: miEAA, NPInter mature

microRNAs (11):
hsa-miR-3064-3p, hsa-miR-346, hsa-miR-338-3p, hsa-miR-326, hsa-miR-652-3p, hsa-miR-6504-3p, hsa-miR-532-3p, hsa-miR-1249-3p, hsa-miR-665, hsa-miR-149-3p, hsa-miR-330-3p

microRNA set: NONHSAG017899
